# system process

Organism: Caenorhabditis elegans
Source: Gene Ontology annotations
Aspect: biological process
Further genes annotated only to more specific terms: 604
Evidence codes: IEA electronic annotation

A multicellular organismal process carried out by any of the organs or tissues in an organ system. An organ system is a regularly interacting or interdependent group of organs or tissues that work together to carry out a biological objective.

Genes annotated directly (2):
- kqt-3 (Potassium voltage-gated channel subfamily KQT member 1): involved in, IEA
- tbc-9 (Rab-GAP TBC domain-containing protein): involved in, IEA

Identifier: GO:0003008
Synonyms: organ system process
Parent terms: is a multicellular organismal process
Child terms with annotated genes: muscle system process (30); renal system process (1); excretion (32); digestive system process (36); nervous system process (544)
